Organism: Mus musculus
Source: Mouse Genome Informatics, Mammalian Phenotype annotations of single-gene genotypes

Genes whose perturbation gives this phenotype (53):
- Gkn2 (gastrokine 2): Gkn2<tm1.1(KOMP)Vlcg>/Gkn2<tm1.1(KOMP)Vlcg> PMID:26974160
- Trim21 (tripartite motif-containing 21): Trim21<tm1Mwah>/Trim21<tm1Mwah> PMID:19635858
- Cd47 (CD47 antigen (Rh-related antigen, integrin-associated signal transducer)): Cd47<tm1Fpl>/Cd47<tm1Fpl> PMID:18453616
- Ahr (aryl-hydrocarbon receptor): Ahr<tm1Bra>/Ahr<tm1Bra> PMID:17322371
- Tbx21 (T-box 21): Tbx21<tm1Glm>/Tbx21<tm1Glm> PMID:11786643; Tbx21<tm1Glm>/Tbx21<+> PMID:11786643
- Cd14 (CD14 antigen): Cd14<tm1Frm>/Cd14<tm1Frm> PMID:15731076; Cd14<tm1Smg>/Cd14<tm1Smg> PMID:16204620
- Relb (Relb proto-oncogene, NFKB subunit): Relb<tm1Brv>/Relb<tm1Brv> PMID:9164938
- Zdhhc2 (zinc finger, DHHC domain containing 2): Zdhhc2<em1Eko>/Zdhhc2<em1Eko> PMID:33488612
- Crebbp (CREB binding protein): Crebbp<Gt(U-San)112Imeg>/Crebbp<+> PMID:11818964
- Trim29 (tripartite motif-containing 29): Trim29<tm1a(EUCOMM)Wtsi>/Trim29<tm1a(EUCOMM)Wtsi> PMID:38664417
- Il18 (interleukin 18): Il18<tm1Liew>/Il18<tm1Liew> PMID:10453027
- Xaf1 (XIAP associated factor 1): Xaf1<em2.1Cya>/Xaf1<em2.1Cya> PMID:37595039
- Egr1 (early growth response 1): Egr1<tm1Jmi>/Egr1<tm1Jmi> PMID:15940638
- Icam1 (intercellular adhesion molecule 1): Icam1<tm1Jcgr>/Icam1<tm1Jcgr> PMID:7911822
- Htr2c (5-hydroxytryptamine (serotonin) receptor 2C): Htr2c<tm1Jul>/Y PMID:9771748
- C3 (complement component 3): C3<tm1Crr>/C3<tm1Crr> PMID:9367154
- Sectm1a (secreted and transmembrane 1A): Sectm1a<em1Gcfa>/Sectm1a<em1Gcfa> PMID:32170929
- Nfkbia (nuclear factor of kappa light polypeptide gene enhancer in B cells inhibitor, alpha): Nfkbia<tm1Stw>/Nfkbia<tm1Stw> PMID:8628301
- Trim41 (tripartite motif-containing 41): Trim41<tm1Caox>/Trim41<tm1Caox> PMID:33640899
- Tbc1d23 (TBC1 domain family, member 23): Tbc1d23<Gt(BA0556)Wtsi>/Tbc1d23<Gt(BA0556)Wtsi> PMID:22312129
- Tlr3 (toll-like receptor 3): Tlr3<tm1Flv>/Tlr3<tm1Flv> PMID:16936008
- Lrrc25 (leucine rich repeat containing 25): Lrrc25<em1Cya>/Lrrc25<em1Cya> PMID:30340835
- Mertk (MER proto-oncogene tyrosine kinase): Mertk<nmf12>/Mertk<nmf12> PMID:21436282
- Il10 (interleukin 10): Il10<tm1Cgn>/Il10<tm1Cgn> PMID:16476050
- Chrna7 (cholinergic receptor, nicotinic, alpha polypeptide 7): Chrna7<tm1Bay>/Chrna7<tm1Bay> PMID:12508119
- Nod2 (nucleotide-binding oligomerization domain containing 2): Nod2<tm1Jhgt>/Nod2<tm1Jhgt> PMID:17565376
- Elf4 (E74 like ETS transcription factor 4): Elf4<em1Hdu>/Elf4<em1Hdu> PMID:35266071
- Runx3 (runt related transcription factor 3): Runx3<tm1Yg>/Runx3<tm1Yg> PMID:15514019
- Ier3 (immediate early response 3): Ier3<tm1Mxw>/Ier3<tm1Mxw> PMID:19923449
- Il36g (interleukin 36G): Il36g<tm1Lex>/Il36g<tm1Lex> PMID:29848754
- Cpb2 (carboxypeptidase B2): Cpb2<tm1Mng>/Cpb2<tm1Mng> PMID:16565485
- Ngfr (nerve growth factor receptor (TNFR superfamily, member 16)): Ngfr<tm1Jae>/Ngfr<tm1Jae> PMID:20133718
- Spon2 (spondin 2, extracellular matrix protein): Spon2<tm1Mjb>/Spon2<tm1Mjb> PMID:14691481
- Maged1 (MAGE family member D1): Maged1<tm1.1Urfm>/Maged1<tm1.1Urfm> PMID:20133718
- Uvrag (UV radiation resistance associated gene): Uvrag<Tn(pb-Act-RFP)1.100107015-HRAZhu>/Uvrag<Tn(pb-Act-RFP)1.100107015-HRAZhu> PMID:24081163
- Cbs (cystathionine beta-synthase): Cbs<tm1Unc>/Cbs<tm1Unc> PMID:15887121
- Trem2 (triggering receptor expressed on myeloid cells 2): Trem2<tm1Cln>/Trem2<tm1Cln> PMID:16951310
- B2m (beta-2 microglobulin): B2m<tm1Unc>/B2m<tm1Unc> PMID:17562770
- Pde4d (phosphodiesterase 4D, cAMP specific): Pde4d<tm1Mct>/Pde4d<tm1Mct> PMID:15585880
- Fibcd1 (fibrinogen C domain containing 1): Fibcd1<tm1Spte>/Fibcd1<tm1Spte> PMID:34937773
- Htra2 (HtrA serine peptidase 2): Htra2<mnd2>/Htra2<mnd2> PMID:12009762
- Tlr2 (toll-like receptor 2): Tlr2<tm1Aki>/Tlr2<tm1Aki> PMID:17707128
- Sort1 (sortilin 1): Sort1<tm1Camo>/Sort1<tm1Camo> PMID:20133718
- Unc93b1 (unc-93 homolog B1, TLR signaling regulator): Unc93b1<tm1(KOMP)Vlcg>/Unc93b1<tm1(KOMP)Vlcg> PMID:24778236
- Cux1 (cut-like homeobox 1): Cux1<tm1Rhsc>/Cux1<tm1Rhsc> PMID:11739170
- Vdr (vitamin D (1,25-dihydroxyvitamin D3) receptor): Vdr<tm1Mbd>/Vdr<tm1Mbd> PMID:16476050
- Mep1a (meprin 1 alpha): Mep1a<tm1Bond>/Mep1a<tm1Bond> PMID:18971209
- Tlr4 (toll-like receptor 4): Tlr4<Lps-d>/Tlr4<Lps-d> PMID:15996225; Tlr4<Lps-d>/Tlr4<Lps-d> PMID:15731076; Tlr4<lps-del>/Tlr4<lps-del> PMID:15996225
- Adora2b (adenosine A2b receptor): Adora2b<tm1Kra>/Adora2b<tm1Kra> PMID:16823489
- Myd88 (myeloid differentiation primary response gene 88): Myd88<tm1Aki>/Myd88<tm1Aki> PMID:16204620
- Cebpb (CCAAT/enhancer binding protein beta): Cebpb<tm1Pfj>/Cebpb<tm1Pfj> PMID:23177475
- Pglyrp2 (peptidoglycan recognition protein 2): Pglyrp2<tm1Lky>/Pglyrp2<tm1Lky> PMID:15340057
- Twist2 (twist basic helix-loop-helix transcription factor 2): Twist2<tm1(cre)Dor>/Twist2<tm1(cre)Dor> PMID:12553906

Further genes annotated to more specific terms (128):
- Adam17 (a disintegrin and metallopeptidase domain 17)
- Apba3 (amyloid beta precursor protein binding family A member 3)
- Arid5a (AT-rich interaction domain 5A)
- Arrb2 (arrestin, beta 2)
- Ash1l (ASH1 like histone lysine methyltransferase)
- Bbs12 (Bardet-Biedl syndrome 12)
- Brd2 (bromodomain containing 2)
- C1qtnf4
- Cav1 (caveolin 1, caveolae protein)
- Ccl2 (C-C motif chemokine ligand 2)
- Cd19 (CD19 antigen)
- Cd209d (CD209d antigen)
- Cd44 (CD44 antigen)
- Clic4 (chloride intracellular channel 4)
- Cyrib (CYFIP related Rac1 interactor B)
- Dusp1 (dual specificity phosphatase 1)
- Dusp11 (dual specificity phosphatase 11 (RNA/RNP complex 1-interacting))
- Dusp22 (dual specificity phosphatase 22)
- Enpp2 (ectonucleotide pyrophosphatase/phosphodiesterase 2)
- F3 (coagulation factor III, tissue factor)
- Fasl (Fas ligand)
- Ffar2 (free fatty acid receptor 2)
- Flt3 (FMS-like tyrosine kinase 3)
- Fos (Fos proto-oncogene, AP-1 transcription factor subunit)
- Foxn1 (forkhead box N1)
- Foxo1 (forkhead box O1)
- Foxp3 (forkhead box P3)
- fpw
- Gpr101 (G protein-coupled receptor 101)
- Gt(ROSA)26Sor (gene trap ROSA 26, Philippe Soriano)
- Hck (Hck proto-oncogene, Src family tyrosine kinase)
- Hectd3 (HECT domain E3 ubiquitin protein ligase 3)
- Hnrnpd (heterogeneous nuclear ribonucleoprotein D)
- Ifi204 (interferon activated gene 204)
- Ifi35 (interferon-induced protein 35)
- Ifit2 (interferon-induced protein with tetratricopeptide repeats 2)
- Ifngr1 (interferon gamma receptor 1)
- Il10ra (interleukin 10 receptor, alpha)
- Il1r1 (interleukin 1 receptor, type I)
- Il22 (interleukin 22)
- Il27ra (interleukin 27 receptor, alpha)
- Il6ra (interleukin 6 receptor, alpha)
- Irak2 (interleukin-1 receptor-associated kinase 2)
- Irak4 (interleukin-1 receptor-associated kinase 4)
- Irf5 (interferon regulatory factor 5)
- Itgal (integrin alpha L)
- Itln1 (intelectin 1 (galactofuranose binding))
- Lacc1 (laccase domain containing 1)
- Lat2 (linker for activation of T cells family, member 2)
- Ldlr (low density lipoprotein receptor)
- Lep (leptin)
- Lgmn (legumain)
- Lif (leukemia inhibitory factor)
- Lrrc19 (leucine rich repeat containing 19)
- Lrrc8e (leucine rich repeat containing 8 family, member E)
- Lta (lymphotoxin A)
- Mapkapk2 (MAP kinase-activated protein kinase 2)
- Marchf2 (membrane associated ring-CH-type finger 2)
- Mavs (mitochondrial antiviral signaling protein)
- Mbl1 (mannose-binding lectin (protein A) 1)
- Mcpt1 (mast cell protease 1)
- Mefv (Mediterranean fever)
- Mif (macrophage migration inhibitory factor (glycosylation-inhibiting factor))
- Mir146 (microRNA 146)
- Ms4a7 (membrane-spanning 4-domains, subfamily A, member 7)
- Msmp (microseminoprotein, prostate associated)
- Mstn (myostatin)
- N4bp1 (NEDD4 binding protein 1)
- Ncoa3 (nuclear receptor coactivator 3)
- Nfe2l2 (nuclear factor, erythroid derived 2, like 2)
- Nfil3 (nuclear factor, interleukin 3, regulated)
- Nfkbib (nuclear factor of kappa light polypeptide gene enhancer in B cells inhibitor, beta)
- Nkg7 (natural killer cell group 7 sequence)
- Nlrc3 (NLR family, CARD domain containing 3)
- Nlrp3 (NLR family, pyrin domain containing 3)
- Nmi (N-myc (and STAT) interactor)
- Npy1r (neuropeptide Y receptor Y1)
- Osmr (oncostatin M receptor)
- Parg (poly (ADP-ribose) glycohydrolase)
- Parp1 (poly (ADP-ribose) polymerase family, member 1)
- Pcsk1 (proprotein convertase subtilisin/kexin type 1)
- Peli1 (pellino 1)
- Pilrb1 (paired immunoglobin-like type 2 receptor beta 1)
- Prdx5 (peroxiredoxin 5)
- Prf1 (perforin 1 (pore forming protein))
- Prkce (protein kinase C, epsilon)
- Psmb10 (proteasome (prosome, macropain) subunit, beta type 10)
- Rab27a (RAB27A, member RAS oncogene family)
- Ramp1 (receptor (calcitonin) activity modifying protein 1)
- Rc3h1 (RING CCCH (C3H) domains 1)
- Rhbdf2 (rhomboid 5 homolog 2)
- S100a9 (S100 calcium binding protein A9 (calgranulin B))
- Sarm1 (sterile alpha and HEAT/Armadillo motif containing 1)
- Sgms1 (sphingomyelin synthase 1)
- Sh3bp2 (SH3-domain binding protein 2)
- Siglec1 (sialic acid binding Ig-like lectin 1, sialoadhesin)
- Sirt3 (sirtuin 3)
- Slamf6 (SLAM family member 6)
- Slc2a6 (solute carrier family 2 (facilitated glucose transporter), member 6)
- Smpdl3b (sphingomyelin phosphodiesterase, acid-like 3B)
- Snrnp40 (small nuclear ribonucleoprotein 40 (U5))
- Snx8 (sorting nexin 8)
- Sod1 (superoxide dismutase 1, soluble)
- Sra1 (steroid receptor RNA activator 1)
- Stat6 (signal transducer and activator of transcription 6)
- Sting1 (stimulator of interferon response cGAMP interactor 1)
- Stk38 (serine/threonine kinase 38)
- Stx11 (syntaxin 11)
- Tbk1 (TANK-binding kinase 1)
- Thbd (thrombomodulin)
- Ticam1 (TIR domain containing adaptor molecule 1)
- Tlr7 (toll-like receptor 7)
- Tmem106a (transmembrane protein 106A)
- Tmem268 (transmembrane protein 268)
- Tnf
- Tnfaip8l2
- Tnfrsf1a
- Tnfrsf1b
- Tradd (TNFRSF1A-associated via death domain)
- Traf2 (TNF receptor-associated factor 2)
- Trex1 (three prime repair exonuclease 1)
- Trim38 (tripartite motif-containing 38)
- Trim8 (tripartite motif-containing 8)
- Trp53 (transformation related protein 53)
- Ube2s (ubiquitin-conjugating enzyme E2S)
- Wwp2 (WW domain containing E3 ubiquitin protein ligase 2)
- Zc3h12a (zinc finger CCCH type containing 12A)
- Zdhhc1 (zinc finger, DHHC domain containing 1)

Phenotype: abnormal tumor necrosis factor level
deviation from the normal levels of a serum glycoprotein produced by activated macrophages and NK cells and involved in initiating local inflammatory responses, particularly by its action on the endothelium of local blood vessels; its actions result in increased vascular permeability and induction of expression of adhesion molecules on the endothelium
Identifier: MP:0008752
Synonyms: abnormal cachectin level; abnormal TNF level; abnormal TNFA level; abnormal tumor necrosis factor alpha level; abnormal tumour necrosis factor alpha level; abnormal tumour necrosis factor level
Parent terms: is a abnormal cytokine level
Child terms with annotated genes: abnormal circulating tumor necrosis factor level (142)
